Organism: Homo sapiens
Source: Enrichr library huMAP
Set type: proteins that physically interact with the named protein or belong to its complex
Resource: http://proteincomplexes.org/

Genes (73):
- ATP5F1C (ATP synthase F1 subunit gamma)
- CANX (calnexin)
- DDX47 (DEAD-box helicase 47)
- EEF1A1 (eukaryotic translation elongation factor 1 alpha 1)
- EEF1G (eukaryotic translation elongation factor 1 gamma)
- EEF2 (eukaryotic translation elongation factor 2)
- FAU (FAU ubiquitin like and ribosomal protein S30 fusion)
- G3BP1 (G3BP stress granule assembly factor 1)
- GRWD1 (glutamate rich WD repeat containing 1)
- H1-4 (H1.4 linker histone, cluster member)
- H1-5 (H1.5 linker histone, cluster member)
- HNRNPU (heterogeneous nuclear ribonucleoprotein U)
- HSP90AB1 (heat shock protein 90 alpha family class B member 1)
- IGF2BP1 (insulin like growth factor 2 mRNA binding protein 1)
- MPG (N-methylpurine DNA glycosylase)
- MTHFD1 (methylenetetrahydrofolate dehydrogenase, cyclohydrolase and formyltetrahydrofolate synthetase 1)
- NAP1L1 (nucleosome assembly protein 1 like 1)
- NOLC1 (nucleolar and coiled-body phosphoprotein 1)
- NPM1 (nucleophosmin 1)
- NPM3 (nucleophosmin/nucleoplasmin 3)
- NSUN2 (NOP2/Sun RNA methyltransferase 2)
- RIOX2 (ribosomal oxygenase 2)
- RPL10 (ribosomal protein L10)
- RPL10A (ribosomal protein L10a)
- RPL11 (ribosomal protein L11)
- RPL12 (ribosomal protein L12)
- RPL13 (ribosomal protein L13)
- RPL14 (ribosomal protein L14)
- RPL21 (ribosomal protein L21)
- RPL22 (ribosomal protein L22)
- RPL23A (ribosomal protein L23a)
- RPL27 (ribosomal protein L27)
- RPL27A (ribosomal protein L27a)
- RPL3 (ribosomal protein L3)
- RPL30 (ribosomal protein L30)
- RPL34 (ribosomal protein L34)
- RPL35 (ribosomal protein L35)
- RPL35A (ribosomal protein L35a)
- RPL36AL (ribosomal protein L36a like)
- RPL37 (ribosomal protein L37)
- RPL39 (ribosomal protein L39)
- RPL3L (ribosomal protein L3 like)
- RPL6 (ribosomal protein L6)
- RPL7 (ribosomal protein L7)
- RPLP0 (ribosomal protein lateral stalk subunit P0)
- RPLP2 (ribosomal protein lateral stalk subunit P2)
- RPS13 (ribosomal protein S13)
- RPS14 (ribosomal protein S14)
- RPS15 (ribosomal protein S15)
- RPS15A (ribosomal protein S15a)
- RPS17 (ribosomal protein S17)
- RPS20 (ribosomal protein S20)
- RPS25 (ribosomal protein S25)
- RPS27 (ribosomal protein S27)
- RPS27A (ribosomal protein S27a)
- RPS3 (ribosomal protein S3)
- RPS3A (ribosomal protein S3A)
- RPS4X (ribosomal protein S4 X-linked)
- RPS5 (ribosomal protein S5)
- RPS7 (ribosomal protein S7)
- RPS8 (ribosomal protein S8)
- RPS9 (ribosomal protein S9)
- RPSA (ribosomal protein SA)
- RRBP1 (ribosome binding protein 1)
- SLC25A5 (solute carrier family 25 member 5)
- SLC25A6 (solute carrier family 25 member 6)
- SND1 (staphylococcal nuclease and tudor domain containing 1)
- SRP14 (signal recognition particle 14)
- SRPK2 (SRSF protein kinase 2)
- TSR1 (TSR1 ribosome maturation factor)
- TUFM (Tu translation elongation factor, mitochondrial)
- YBX1 (Y-box binding protein 1)
- ZNF622 (zinc finger protein 622)

Gene set: RPL7A
